hyperglycemia
Homo sapiens, Harmonizome dataset DISEASES Text-mining Gene-Disease Association Evidence Scores

Set type: disease
Association: gene-disease associations from automated text-mining of biomedical literature
Measurement: association by text-mining

Genes (726):
INS, GCG, GCK, INSR, LEP, AKR1B1, SST, SLC2A2, IRS1, GIP, DPP4, PPARG, AKT1, IGF1, ALB, SOD2, IAPP, G6PC1, CAT, PRG4, PPARA, NOS3, HMX1, HK1, GPX1,
DECR1, GCGR, LEPR, SLC2A1, GPX5, GPX4, IRS2, FOXO1, GLP1R, PYGB, ACE, OGT, PYGL, RETN, CRP, POMC, PYGM, SREBF1, UCP2, KCNJ11, HNF1A, PPY, HBA1, NPY, MTOR,
HBA2, PDX1, SERPINE1, ABCC8, GHRL, LPL, UCP1, FASN, CASP3, APOB, TXNIP, TNF, FBP1, PTPN1, FN1, IL6, DNAH8, TGFB1, IGFBP1, GOT2, PCK1, CCL2, COG2, NEUROG3, MLXIPL,
ICAM1, FGF21, AGER, AGRP, SIRT1, NEUROD1, SLC5A2, NR3C1, GAD2, JUN, PPARGC1A, G6PD, PKLR, VCAM1, ATIC, LIPE, GSR, RBP4, IGF1R, NOX4, HSD11B1, GOT1, REN, PKM, IL1B,
CRTC2, UCP3, SCD, NNT, NAMPT, CCK, FOXM1, HNF4A, ADIPOR1, GLO1, STAP2, GHRH, GLS2, GIPR, TCF7L2, MAFA, SORD, HMOX1, ADIPOR2, VEGFA, FFAR1, GCKR, CD36, ALPL, ALPG,
APOE, ALPP, GAL, HNF1B, IGFBP3, BAX, PAX4, GGT1, TRH, ASRGL1, NR1H4, PFKM, PYY, XBP1, SCARB1, TAP1, PCK2, MGAM, CPT1A, NPHS1, NPS, TCF7, SCARB2, SOCS3, MAPK8,
MTNR1B, CCN2, PARP1, ZDHHC23, EDN1, BGLAP, TLR4, CD4, NFE2L2, DLL1, KNG1, SELE, ACE2, SHBG, CRH, APOA1, SLC60A2, AGT, STAT3, HAGH, GAPDH, GRP, AOC2, GAST, TKT,
LDLR, SREBF2, FAM3B, NKX2-2, FN3K, PLG, PTGS2, HK2, NPPA, PFKFB3, TRIB3, ISL1, CREB1, PNLIP, EIF2AK3, AKT2, IDE, AMY2A, CS, ADRB3, PC, LAD1, PLAT, ERN1, ATF6,
GH1, GYS2, ST3GAL4, MC4R, HMGCR, CNR1, MAPK3, TXN, BDKRB1, IGF2, ACLY, AOC3, DNM1L, NIN, F3, BTC, APOC3, HSH2D, FOS, GANAB, PNPLA2, FABP4, GSTA3, GSTA2, GSTA4,
H6PD, PTH, CAMKK2, GSTA1, CHKB, LPA, SLC30A8, PTPRN, GJD2, CAPN10, HSD11B2, MMP9, DGAT1, UNC13A, SH2B1, G6PC2, GANC, DDOST, PTPN11, ACTB, CALCA, CYP2E1, CYBA, STK11, SGK1,
SIRPA, DGKB, ANXA5, STX4, VWF, GHSR, NGF, HTR1A, GPR83, DDIT3, AVP, CORT, THBS1, AGMO, ETV3, PCSK1, ATG7, SERPINC1, ACTG1, SLC5A1, NTS, SLC5A4, CABIN1, TFAM, MMP2,
PTPN12, RARRES2, FTH1, TBC1D1, UNC13B, TIMM44, HSPA5, ENPP1, RDH11, FTL, TBC1D4, VIP, MLX, BDNF, PYCR1, PTPRD, RPS6, SELP, CSN1S1, ALLC, PON1, FTO, ILDR2, PAX3, FURIN,
ATP6AP2, PCTP, SYT7, PAX6, PRL, NOS2, NOX1, FOXP2, HMGB1, TLR2, FADS1, CAV1, PTPN3, PRKCE, SCN2A, SLC5A11, DOC2B, TAC1, MLN, NR0B2, DGAT2, NKX6-1, TF, NSA2, CASP9,
EIF2S1, OCLN, MARCHF7, GHR, ZFP69, SIDT2, CCDC141, DNTT, HTR2C, KCNIP3, PIK3C2A, ACHE, F2, GCLC, PER2, GLP2R, ME1, HCRT, MC3R, PTEN, IL18, SRC, SMUG1, GPRC6A, MIF,
RAC3, NFAT5, OR1J1, PLIN1, FOXP3, KEAP1, CALM3, CALM2, RAC1, SYTL4, ATF4, HAND2, HSPA4, VPREB1, SLC2A12, CALM1, GLIS3, NR3C2, PPARD, SERPINA12, HIF1A, MUL1, HSPD1, NRF1, LPIN1,
ADCYAP1, FN3KRP, PPP4R3B, NFKBIA, TCEAL8, H3-7, RAB34, MNX1, NFIA, SLC2A4, H3-3B, H3-3A, MTTP, PRKCD, SLC36A1, TTR, PLN, ABCA1, MOGAT2, ADM, CCKAR, CP, NFIB, NIT1, PLA2G1B,
RICTOR, SLC2A8, LCAT, SDC2, EIF4EBP1, MMD, GATA4, SPP1, BCHE, RAPGEF1, ADCY2, ANGPTL3, SIK2, LGALS12, FOXA2, MFN2, CMKLR1, GYS1, GJA1, CETP, FOXO6, TH, GAN, F7, GPR119,
STXBP3, S100B, LGALS4, HPSE, PTPA, GPX3, USF1, GGT2P, TJP1, NES, HSP90AA1, ITLN1, TIMP1, PCNA, CD68, PDPK1, SP1, LAMTOR2, OSBPL11, PGF, IL10, GPBAR1, BEND3, SLC25A19, RPF2,
ME2, RPS6KB1, ROCK1P1, FGF2, CREM, JAK2, AGTR1, GLB1, MAPK9, G0S2, AQP7, ACAT2, NPR1, GUCY2C, EDNRA, GAPT, ANGPT2, SULT2A1, LOXL2, MFN1, TGM4, GNRH1, SMAD2, CRY1, MOGAT1,
APOM, SSTR5, RUNX2, MPV17, ERO1B, ROCK1, GSK3B, LYPLA1, GSK3A, LIPC, NFIC, CANX, NFIX, MAPK14, CHAD, KL, CD40LG, LDHA, MPO, PTF1A, ESR1, EPHX2, PPP4C, IGLV2-8, HSPA1A,
TUBGCP3, MBOAT4, MLYCD, TNFRSF11B, SUCNR1, CEBPB, DUOX1, CREBBP, CPT1C, CDH5, SYNPO, CYB5R5, F9, GLRX, ZNF347, CSH2, MIOX, SMAD3, PPP4R3A, KCNJ8, TAT, NMB, FAAH, DUOX2, DOCK7,
IKBKB, DUSP6, PPARGC1B, PLSCR4, ANGPTL4, ELANE, MAP3K5, KAT2A, PLTP, INPPL1, SI, STXBP1, CFD, PLIN2, WFS1, PTS, NR1H2, HLA-DRB1, C2CD4B, VAMP2, RAB3A, OLR1, RNF31, NWD1, CHD4,
NR2F2, CCND2, TBK1, NPC1L1, GZMH, PTPN9, ME3, CYP7A1, CSH1, SLC10A2, CFAP410, B2M, BECN1, THY1, SLC30A10, RAP1B, MPIG6B, MEX3C, IARS1, OPA1, FBXL20, CST3, PLEK, ACACA, MDH2,
EXOG, MMP1, CMKLR2, ADA, HAS2, CCR2, RHOQ, CAPNS1, MYO5A, PER1, IGFBP2, APPL1, DOC2A, RPTOR, CCND1, GPR26, PIK3R2, BARHL2, SETD7, ITGAM, MED1, AMY1C, AMY1B, AMY1A, CERS1,
KDR, SPTA1, CHGA, TALDO1, PIR, SLC15A1, CD59, TP53, ATF2, SLC37A4, CNOT2, COX6A2, OR2D2, MAFB, SCG5, CASP8, CLIC2, PLSCR3, NEIL3, IL1RN, SLC27A1, SIRT6, TRPV1, RNF24, RTN4R,
ACP3, HPR, YME1L1, SPHK1, HSDL1, GPR39, AKR1A1, NMUR2, DGKA, SMPD1, SAR1A, SOX17, TVP23B, ADAM17, BCL2L1, ELOVL6, ATP1B4, LMNA, RAP2B, CDC5L, FBXO32, PSMC6, HLA-C, PPP1R12A, HTR2B,
RAB1B, SH2B2, NAA60, GIMAP5, CD47, BOK, CISH, SCLY, SLC27A6, COX6B2, NCOA5, DNAJC1, ASIC3, ADGRF5, PRKAA1, PIMREG, GFM2, CCDC80, BMAL1, TAS1R2, ACOD1, KIF12, RFX3, CHIA, MTMR9,
BRS3, KLF3, PDE3B, RIMS2, NR2C2, BRD2, GGCT, SESN3, NAGK, NR1H3, NPAT, CMAHP, RXFP4, TPCN2, DNAJB9, NSF, ACOX1, FNDC5, INSL5, TCF19, ERO1A, CERS6, FGF16, GFPT2, ALX3,
SMARCD3, PRKX, GUCA2B, GPD1, USP2, HSPB7, OXR1, RGN, OXT, DUSP9, REL, PIK3CB, RANBP3, SFRP5, EHHADH, ACADL, PLAAT3, GGTLC2, CEACAM1, FOXD3, MAP3K14, GPAM, AFF2, TIPE2, MTF1,
HTR1D
